Organism: Pseudomonas aeruginosa PAO1
Source: Gene Ontology annotations
Aspect: molecular function
Evidence codes: IBA biological aspect of ancestor

Genes annotated directly (2):
- PA2544 (hypothetical protein): enables, IBA
- PA4863 (hypothetical protein): enables, IBA

Further genes annotated to more specific terms (4):
- PA3248 (hypothetical protein)
- PA5433 (hypothetical protein)
- rimJ (ribosomal protein alanine acetyltransferase)
- rimI (peptide n-acetyltransferase RimI)

GO term: protein-N-terminal amino-acid acetyltransferase activity
Catalysis of the reaction: acetyl-CoA + an N-terminal L-alpha-aminoacyl-[protein] = CoA + H+ + N-terminal Nalpha-acetyl-L-alpha-aminoacyl-[protein].
Identifier: GO:0004596
Synonyms: acetyl-CoA:peptide alpha-N-acetyltransferase activity; acetyl-CoA:peptide nalpha-acetyltransferase activity; nalpha-acetyltransferase activity; peptide alpha-N-acetyltransferase activity; protein N-terminal acetyltransferase activity
Parent terms: is a protein N-acetyltransferase activity
Child terms with annotated genes: protein-N-terminal-alanine acetyltransferase activity (4); protein N-terminal-serine acetyltransferase activity (2)
